Organism: Homo sapiens
Source: Human Phenotype Ontology gene annotations

Genes with this phenotype in their diseases (1):
- AGXT (alanine--glyoxylate aminotransferase): primary hyperoxaluria type 1 (OMIM:259900)

Phenotype: Reduced hepatic alanine-glyoxylate aminotransferase activity
Activity of alanine-glyoxylate aminotransferase in the liver below the lower limit of normal.
Identifier: HP:0035005
Parent terms: is a Abnormal liver enzyme activity or concentration
